positive regulation of epithelial cell apoptotic process
Bos taurus, Gene Ontology annotations

Any process that activates or increases the frequency, rate or extent of epithelial cell apoptotic process.

Identifier: GO:1904037
Synonyms: positive regulation of epitheliocyte apoptotic process; up regulation of epithelial cell apoptotic process; up regulation of epitheliocyte apoptotic process; up-regulation of epithelial cell apoptotic process; up-regulation of epitheliocyte apoptotic process; upregulation of epithelial cell apoptotic process
Parent terms: is a positive regulation of apoptotic process; is a regulation of epithelial cell apoptotic process
Regulates: positively regulates epithelial cell apoptotic process
Child terms with annotated genes: positive regulation of keratinocyte apoptotic process (2); positive regulation of podocyte apoptotic process (1)
Aspect: biological process
Evidence codes: IEA electronic annotation

Genes annotated directly (1):
- CARM1 (coactivator associated arginine methyltransferase 1): involved in, IEA

Further genes annotated to more specific terms (3):
GSN, PIAS4, PLA2G1B
